Gene list: male breast cancer
Species: Homo sapiens
Database: Harmonizome dataset DISEASES Text-mining Gene-Disease Association Evidence Scores
Set type: disease
Association: gene-disease associations from automated text-mining of biomedical literature
Measurement: association by text-mining

Genes (61):
- BRCA2 (BRCA2 DNA repair associated)
- BRCA1 (BRCA1 DNA repair associated)
- PGR (progesterone receptor)
- ESR1 (estrogen receptor 1)
- CHEK2 (checkpoint kinase 2)
- ERBB2 (erb-b2 receptor tyrosine kinase 2)
- AR (androgen receptor)
- PALB2 (partner and localizer of BRCA2)
- TOX3 (TOX high mobility group box family member 3)
- TP53 (tumor protein p53)
- EXOSC8 (exosome component 8)
- DIDO1 (death inducer-obliterator 1)
- KRT5 (keratin 5)
- APOD (apolipoprotein D)
- BCORL1 (BCL6 corepressor like 1)
- EGFR (epidermal growth factor receptor)
- ZNF217 (zinc finger protein 217)
- KRT14 (keratin 14)
- COX11 (cytochrome c oxidase copper chaperone COX11)
- SPAG5 (sperm associated antigen 5)
- TBX15 (T-box transcription factor 15)
- ZNF350 (zinc finger protein 350)
- PRAMEF20 (PRAME family member 20)
- PIP (prolactin induced protein)
- TRAF4 (TNF receptor associated factor 4)
- MIR197 (microRNA 197)
- ESR2 (estrogen receptor 2)
- EMSY (EMSY transcriptional repressor, BRCA2 interacting)
- RHCG (Rh family C glycoprotein)
- CTSD (cathepsin D)
- HOXD10 (homeobox D10)
- GATA5 (GATA binding protein 5)
- PDS5B (PDS5 cohesin associated factor B)
- GNRH1 (gonadotropin releasing hormone 1)
- CCND1 (cyclin D1)
- CFAP74 (cilia and flagella associated protein 74)
- MIR183 (microRNA 183)
- RAD51C (RAD51 paralog C)
- PPM1D (protein phosphatase, Mg2+/Mn2+ dependent 1D)
- FGFR2 (fibroblast growth factor receptor 2)
- GRB7 (growth factor receptor bound protein 7)
- CDC6 (cell division cycle 6)
- ADAM9 (ADAM metallopeptidase domain 9)
- CA9 (carbonic anhydrase 9)
- CA12 (carbonic anhydrase 12)
- MIB1 (MIB E3 ubiquitin protein ligase 1)
- PGC (progastricsin)
- MAP2K4 (mitogen-activated protein kinase kinase 4)
- SULT1A1 (sulfotransferase family 1A member 1)
- NOVA2 (NOVA alternative splicing regulator 2)
- FEN1 (flap structure-specific endonuclease 1)
- HSD17B1 (hydroxysteroid 17-beta dehydrogenase 1)
- FOXP1 (forkhead box P1)
- MTDH (metadherin)
- HES5 (hes family bHLH transcription factor 5)
- UBC (ubiquitin C)
- BRIP1 (BRCA1 interacting DNA helicase 1)
- RPS27A (ribosomal protein S27a)
- NAT1 (N-acetyltransferase 1)
- PMS1 (PMS1 homolog 1, mismatch repair system component)
- TP73 (tumor protein p73)
